# regulation of DNA metabolic process

Organism: Xenopus laevis
Source: Gene Ontology annotations
Aspect: biological process
Evidence codes: IEA electronic annotation

Any process that modulates the frequency, rate or extent of the chemical reactions and pathways involving DNA.

Genes annotated directly (2):
- actr5.S (ARP5 actin related protein 5 homolog S homeolog): acts upstream of or within, IEA
- nfrkb.L (nuclear factor related to kappaB binding protein L homeolog): acts upstream of or within, IEA

Further genes annotated to more specific terms (82):
abraxas1.S, actl6a.S, atm.L, babam1.L, babam2.L, bkgd.L, brcc3.L, cdt1.L, cdt1.S, chek1.S, dek.L, dhx9.L, dna2.S, dscc1.L, ercc1.L, ercc4.L, ereg.L, ereg.S, fbxl19.S, fignl1.L, gmnn.L, gmnn.S, hdgfl2.L, helb.L, hmces.L,
ino80.L, kmt5b.L, kmt5b.S, kmt5c.L, lig3.L, mcidas.L, mcidas.S, mcm2.L, mcm2.S, mcm3.L, mcm4.L, mcm4.S, mcm5.L, mcm5.S, mcm6.2.L, mcm6.L, mcm6.S, mcm7.L, mcm7.S, mcm8.L, mcm9.L, mcrs1.L, mcrs1.S, mre11.L, msh6.L,
obi1.L, parg.L, parp1.L, parp3.L, parpbp.L, pcna.L, pcna.S, pds5a.S, plk1.S, polq.L, prmt1.L, prmt1.S, rnf126.L, rnf126.S, rnf168.L, rnf168.S, rnf8.L, rnf8.S, rtel1.L, skp2.L, slc15a4.L, slf1.L, slx1a.L, slx4.L, ssbp1.L,
ssbp1.S, terf2ip.L, topbp1.L, tp53bp1.L, usp1.L, usp1.S, zmcm3.L

Identifier: GO:0051052
Synonyms: regulation of DNA metabolism
Parent terms: is a regulation of nucleobase-containing compound metabolic process; is a regulation of macromolecule metabolic process
Regulates: regulates DNA metabolic process
Child terms with annotated genes: regulation of DNA recombination (23); regulation of DNA replication (33); regulation of DNA repair (37); regulation of telomere maintenance (7); negative regulation of DNA metabolic process (13); positive regulation of DNA metabolic process (31); regulation of mitochondrial DNA metabolic process (2); regulation of DNA double-strand break processing (1); regulation of DNA biosynthetic process (1)
